# Osbp

Organism: Mus musculus
Source: miEAA, NPInter mature

microRNAs (4):
- mmu-miR-764-3p
- mmu-miR-875-3p
- mmu-miR-694
- mmu-miR-539-3p
